Organism: Sus scrofa
Source: Gene Ontology annotations
Aspect: biological process
Evidence codes: IBA biological aspect of ancestor; IEA electronic annotation; ISS sequence or structural similarity

Genes annotated directly (6):
- CLEC3B (C-type lectin domain family 3 member B): involved in, ISS; IBA; IEA
- ALPL (alkaline phosphatase, biomineralization associated): involved in, IBA
- IFITM5 (interferon induced transmembrane protein 5): involved in, IBA; IEA
- ALOX15 (arachidonate 15-lipoxygenase): involved in, ISS
- SPP1 (secreted phosphoprotein 1): involved in, IBA; IEA
- IBSP (integrin binding sialoprotein): involved in, IBA

Genes annotated directly: involved in, IEA (12):
- PRICKLE1 (prickle planar cell polarity protein 1)
- LGR4 (leucine rich repeat containing G protein-coupled receptor 4)
- ANKH (ANKH inorganic pyrophosphate transport regulator)
- PTH (parathyroid hormone)
- SBDS (SBDS ribosome maturation factor)
- ATF4 (activating transcription factor 4)
- PTHLH (parathyroid hormone like hormone)
- CER1 (cerberus 1, DAN family BMP antagonist)
- METTL1 (methyltransferase 1, tRNA methylguanosine)
- ASPN (asporin)
- MMP13 (matrix metallopeptidase 13)
- ENPP1 (ectonucleotide pyrophosphatase/phosphodiesterase 1)

Further genes annotated to more specific terms (3):
- CCDC154 (coiled-coil domain containing 154)
- LOC102158609 (phosphoethanolamine/phosphocholine phosphatase)
- PHOSPHO1 (phosphoethanolamine/phosphocholine phosphatase 1)

GO term: bone mineralization
The deposition of hydroxyapatite, a form of calcium phosphate with the formula Ca10(PO4)6(OH)2, in bone tissue.
Identifier: GO:0030282
Parent terms: is a biomineral tissue development; is a animal gross anatomical part developmental process; part of ossification
Child terms with annotated genes: bone mineralization involved in bone maturation (3)
